Organism: Homo sapiens
Source: Harmonizome dataset GeneSigDB Published Gene Signatures
Set type: PubMedID
Association: gene-PubMedID associations by PubMedID of publication reporting gene signature
Measurement: association by data aggregation

Genes (1540):
TUBB1 DPYS DHX36 CRHBP TUG1 SPCS2 RMND1 NFIA PSIP1 RANBP9 LEPROT L3MBTL2 C1S BZW1 CLPTM1 PRDX3 TSPAN3 PPP1R12A DUSP5 ARMC10 ST13 NRAS CHST2 AP1S2 ALDH1A1
NAP1L4 FIGNL1 UBR2 CKAP2L CLINT1 GRAMD2B GHITM PAH NFYA TRIM10 BMS1P1 SNW1 FAM20B ATG5 U2SURP SLC9D1 CYP4A11 OSBPL9 ACVR1 TSPAN6 PPP1R2 MRPL18 ZXDC DONSON MED7
SLCO2B1 FKBP5 ACSM3 ASF1A CNOT9 NDRG2 CERS2 CDK2 ALDH18A1 ABCC2 APOE ENOPH1 ART4 ZNF12 MTUS1 TCAIM ATAD2 VSNL1 TMPO PLEKHF2 IL1RAP HECTD1 SSR1 SPTLC2 EXOC5
GOLGA8B CNOT7 SPESP1 CMTM6 BNIP3 UBE2G1 TEX261 FZD5 SLC17A9 NREP B3GNT2 NCOA3 SUMO3 MTERF2 DNA2 NCAPH ITFG1 UPRT QKI SH3D19 SGCE HIPK1 YWHAQ IRF2BP2 NUP98
MGST3 PTGR1 NEDD4L AIDA PPP6R3 DTL SPEN MALAT1 ARMC8 FAM149B1 IGFBP3 DVL3 LRRC28 ABHD18 SAR1B MARCHF6 KCTD9 PNN MS4A4A HLA-G SLC39A6 CDK1 MBD4 C3orf38 ATP6V0A1
CCZ1B GADD45A PDCD10 GABPB1 FOXO3 MED28 STX3 PPARA CPS1 PRMT6 IDE MEMO1 SLC38A2 TCF7L2 FREM3 GAB1 ATM CEP55 NCEH1 KMT2C RAD1 NPC1 SRGN HBS1L CD58
RAB2B CEP57 STIP1 KCTD6 PTP4A2 YEATS4 TMEM64 SACK1D CDC14B NADK2 LYST DUSP1 GLUL FUS MAZ ELL2 DDX52 PRIM2 ELP1 MED30 COBLL1 SEPTIN2 CYP3A7 NLK MIER3
BRF2 MAGT1 PDIA6 DLD CHMP1B PAWR POLE2 HSPD1 AHSA1 TXNDC16 SMCHD1 ELF1 NAA50 DIS3 FCER1G TM9SF3 ARIH2 PIBF1 ADSS2 CTNNA1 SNX5 AREL1 SLK KLHL23 SH3GLB1
STK38 ZNF746 AGPAT5 ERMP1 RPS6KB1 WNK1 PABIR1 RAB4A SOCS2 MASP1 MIER1 HAPSTR1 DNAJA4 ZHX1 CLIP1 CANX VAMP3 LANCL3 GABARAPL2 CEP76 PKP4 UTP4 SGPP1 IDH1 NEK2
P4HB THOC2 FBXO8 SNX9 PCMTD2 CDKN2D BBX PRP4K GPX3 FARSA MORF4L1 PIGP ADIPOR1 CAND1 RNASEH1 PPID AKIRIN1 DSTN RAB8B TMEM260 TOP2A DARS1 SIAH1 FAM120A SLC71A1
TAF1A TNPO1 OXSR1 MED1 PTK2 CHEK2 LIPA KIF23 GTPBP10 NFE2L2 GANAB TUBGCP4 BAG2 GNAI3 DZIP3 KDELR1 MAPK14 RC3H2 AMN CEP20 DICER1 PNO1 SRSF6 ANKRD10 GALK2
ARFGAP3 CAT TM9SF4 CPNE3 FBXO34 AASDHPPT GORASP2 HNRNPF NFYC CREM ORC5 DCPH1 NET1 KNTC1 JAK2 HJURP DDA1 MCUR1 CSNK1A1 APC GYPB YES1 APOO ZNF146 SLC33A1
APOB IL6ST TBL1X TOPBP1 SUMO2 LARP1 POLR3C NSUN4 RAB5A PAPSS1 PSMC2 WEE1 NEMF HDLBP SLC22A3 PHF20L1 NCOR1 PPA2 ZDHHC17 SLC2A9 TBC1D4 TMED2 YWHAH PCMT1 PAK2
B2M TM9SF2 CDC5L RRM1 AQP1 ANAPC10 ZNF304 ARF1 ST3GAL6 YWHAZ FUBP1 GLYATL1 MAPRE2 CKAP5 RTCA LRRC41 TTPAL CDKN3 BIRC5 PRPF18 SFR1 CFI PCBD1 CHIC2 OIT3
NECTIN2 ERLEC1 SUOX EIF3J TXNRD1 PTPN11 CCT2 PHF2 ADD3 SAV1 MAD2L1 VEGFA NSFL1C BRCA2 ALDH6A1 CA2 GAPDH POLR2K PACRGL SUPT20H DCAF17 UBE2H CMTM3 EIF2AK1 TUBB2B
DDX5 USP15 RETSAT CPSF2 TAGLN2 PKLR C4orf33 FH EML4 PPP1R15B HIBADH UBE2N WDR26 DENND4A WFS1 DHRS7B DCTD CALM1 PGD APOOL SLC25A46 SCOC NUP153 POLR2C PPP1CB
SNAPC3 SOD2 ANP32E RBBP4 MS4A6A MRPS28 RAB14 CIP2A JMJD1C MAP4K5 PLD1 TENT2 POLE3 DLAT ORC4 PPA1 ELP4 SNORA26 NONO MIA3 MDN1 LAMP1 PCNX2 ALDH3A2 IFNGR1
TXLNG CRYZ SLC23A2 NUP62CL ENPP3 MINPP1 USP34 SPTA1 GET3 DENND10 AGO2 CDYL MTF2 VPS37A SPART URI1 IPO7 RYK LMAN1 RNGTT CTAGE8 CAVIN2 TAF9 TRMT13 HGD
KDELR2 HSP90AB1 PROX1 SARDH INSIG2 RAB2A DDX3X SIGMAR1 MAGI3 PRMT3 MLLT3 NAMPT ZCCHC4 YOD1 FNDC3B MFSD6 PCGF6 SEPTIN10P1 MBTD1 DLG1 CRKL SCD PPP6C VAPA KBTBD2
BACH1 MPC2 KDM7A SLF1 SETD2 ERBIN SEC23A ILF3 RPRD1B TAF11 ANKRD28 GTF2H2 OAT CDC6 NMD3 RPS6KA3 ANXA7 FGFR1OP2 WNK3 DSG2 TYMS SLC2A2 IGLC2 KIF22 RIOK3
SLC35A3 VANGL1 DNAJB4 PICALM SNRNP40 ADH5 SLC38A4 SEC23IP CMAHP TOB1 DMAC2L ARPC4-TTLL3 ZNF711 ATP6V1C1 LCP1 C6orf120 SDHD ARFGEF1 CYB5B NEAT1 RNF115 SMIM8 HSDL2 ERG28 TMEM14A
GTF3C3 MMP14 FYB2 WBP11 SMARCA4 MPDU1 SLC30A5 PTER SEH1L TMEM41B NR1H4 FANCM ZBTB1 SRSF8 USP9Y UCHL5 SDC2 SCP2 PBRM1 HDIP1 SLC30A1 RCHY1 E2F5 PRPF39 MAGOH
ACAD8 SLC66A3 NBR1 LTAP1 HNRNPC CCNDBP1 TFR2 SLC25A11 CNOT6 ANLN POLR2J2 MLLT10 ZBTB44 NFATC3 FRYL SRP72 GYPE GCLC RAD17 DBT CIDEB RBM7 NCAPG2 N4BP2L1 SLC16A10
CASP8AP2 PHOSPHO1 LRCH3 RSBN1 BAZ1A RABGGTB CDC40 PTBP1 SH3BGRL3 PRRC1 KPNA2 TMEM9 M6PR HMGN5 KLF3 METTL13 LAMTOR3 ORC2 LIFR EIF4E SLC25A39 KRCC1 ST6GAL1 COMMD10 YRDC
RBP4 VTI1B DNAJB6 ABHD6 ATP8B1 CHST11 LINS1 RABGAP1L ATG10 DLEU2 REXO2 SNX2 TCAF1 GFI1B NID1 MANEA SBDS HNRNPA2B1 FDFT1 PLG RPE ARL6IP1 ARID1A ABCF2 LACTB
FAM13A KIF20A ATP6V1A SNX3 SENP3 FNDC3A AJUBA SET NUS1 RAP2B CDK8 IGF2R BCOR OIP5 FKBP4 COG5 IL20RB SF3B1 SMARCAD1 TSR1 BET1 MOB4 MIB1 SLC25A37 TPD52
TTC5 MESP1 KLHL7 PSAT1 PCNP KDSR FNBP4 YWHAE SPECC1 FMO5 HAT1 PNPT1 RUFY1 ITCH SQLE CCNG2 AGTR1 TMX1 SMAD2 RAB5C RDH10 METAP2 SRSF2 TSC22D1 CSPP1
PNPLA8 SENP2 SETX KIF14 MARCHF7 RAP1GDS1 ACHE USP38 SLC30A7 RBM47 CLU DPPA4 SULT1C2 SERPINF1 CTH ADNP CRTAP TIPRL PCBP2 USP21 SDHC ARPC5 HMGCS2 BUB1B TMCC2
ITPRID2 SLC39A8 SIAH2 SMAD5 PLA2G12B CDC50B VDAC3 AK2 NOL7 RBPMS AMMECR1 TFDP1 SERINC3 SRPK2 KLHDC3 HLA-DRA EDEM3 MSI2 XPO7 NUCB1 BTG3 MRPL44 SSBP3 CDK19 OAZ1
NR5A2 RNASE4 CCNY CLASP2 SMARCA2 OSTC HSPA4 DNAJC10 FBXL4 FAM76A PIK3C2G FASTKD5 PHF23 TMEM245 SLC29A1 DHX15 CPB2 XRCC4 CCNE2 PRKAR2B IMMP1L BUB3 HBP1 TMEM14B PAK1
TOMM22 NAT1 TANK SEL1L SLC38A6 ABHD5 PRRG4 DDX20 SIN3A TDO2 SLC43A3 MTRR COPS8 MPEG1 MRPL42 COL2A1 RALGAPB RIT1 C6orf62 MBOAT2 DEGS1 PTP4A1 ABHD10 NDRG3 ATR
EFR3A SLC1A5 LAP3 SFPQ PIK3R1 ZNF765 ANXA5 GGA2 YIPF5 TIMM23 XPNPEP1 DCAF11 GBA3 FAM76B MAPKAP1 NBPF15 XRN2 GCLM TMEM181 MCM7 TRAM1 MSH2 TOR1AIP1 TMEM168 ARMC1
LAMP2 PDIA3 STARD4 GCH1 PSMD10 PAG1 OGA ZNF512 UBXN7 LPIN2 CMAS PCBP1 RPS23 WSB1 EPG5 SPG7 CCNL1 INCENP ST6GALNAC4 EIF2S3 TUSC3 CLDND1 MCC MAP1LC3B DIMT1
SREK1IP1 BCL11A SEPTIN10 BRWD1 ADH1A SNRNP27 ACP1 BAG1 TFRC SDC3 WDR48 SERINC1 PBLD AKAP19 PAXBP1 AMD1 ATRX ARHGAP5 SH3GLB2 IPO5 ITGA4 TPR SMG8 LARP4B SAFB
THBS1 PSMD12 KDM3B ACSL1 CCDC117 PDCD4 NEMP1 GPCPD1 APLP2 PAPOLA SERPINC1 ATP7B EEA1 COPZ1 PECR MGST1 ZIM2 HEMGN GBA2 CDK17 DDC HMMR ITSN1 SNORA16A YBX1
MED21 LMBRD1 GATAD1 GLRX3 MATR3 PREP ASPH CFL1 STK38L DCTN4 GOLGA7 CDC16 ATF1 ZNF148 HTATIP2 MRPL43 SRSF7 COPB1 FBXO7 ARFRP1 TTC17 TMEM230 MS4A7 SMARCC1 HSD17B4
DRAM2 KPNA1 MED23 MCEE RNF128 PALM2AKAP2 RHAG TP53 TRA2A PPM1D ADD1 DCUN1D1 SAP18 TLN1 DEPDC1 MCM4 SCAF11 TRIOBP SUPT4H1 ID1 SS18 SLC39A14 FKBP1A ITM2B FBLN1
REPS2 CD46 TSN UGCG ENO1 ZNF780A NCBP1 CHCHD3 TKT TAB2 WIPI1 TSEN15 SMIM7 SNURF ANP32A WBP4 RNF138 VIRMA FBXO3 GSK3B NEDD1 GPHN ZNF644 PARP9 VMP1
ASCC3 SIK3 TUBGCP5 RSL24D1 RBM15 PPIF SLC16A9 FERMT2 KIF2C MFN1 REL TPX2 MTO1 SMAD4 CALU WTAP BNIP3L TASOR PDZD8 PPP1R21 CDV3 AP1AR GYPA TMCO1 RAB3GAP2
SEC11A SFT2D1 UBR3 CFLAR NNT PGM2L1 SPRED2 RHEB MORC3 RFC5 PEX3 CHPT1 TFCP2 PPP1R11 LDAH ADAM9 CITED2 CDC42 RAB1A RNF123 MDM4 TBL1XR1 POLR3F RB1CC1 CYB5A
PLXNB1 TRMT1L POGK UQCRC2 LUC7L NEDD4 CFL2 PPP2R5C SMIM15 APPL2 RAB18 RCL1 HIPK2 ARSD PCID2 NECAP1 NUP50 PRKAR1A DDX42 OSBP2 TCEAL8 RBM6 NUP210 PNKD MYCBP2
ACTR3 CLN6 DKC1 BTRC ANKLE1 PLSCR1 TMEM70 LSM4 NOTCH2 PRPS2 TRIM58 PRMT5 FNIP1 TBCEL ENPP2 RARS2 PRPF4 CNOT8 MAP2K2 ZNF827 USP10 MAP4K3 ANAPC5 GDE1 ACTB
MED12 NUCKS1 PRIMPOL PA2G4 ACOX2 MED8 PSMD5 NSD2 CTSC TRRAP SLC16A1 FBXL5 CDK16 ORMDL1 SEC23B TRAPPC11 DNAJC4 SCFD1 SEC62 KIT ROCK1 LUC7L2 SLC35D1 MITD1 GEMIN7
ABHD12 GATM MGAT2 PPP2R5D HAUS6 CYP3A4 DPP4 PGRMC1 CALD1 ANXA4 SEC61A1 STAU1 NUDCD2 TMED5 PEX2 BLOC1S6 GRK6 C5orf24 NUFIP2 CSTF1 ARL6IP6 TNRC6B ARFGEF2 DDX18 GPBP1L1
PPP2R1B NUDT4 HHEX UBE4B ZNF264 GFM1 THAP1 VPS13A MRPL50 ACLY PIGF GLS2 CEP85 RDX SNCA RIF1 SPAG9 CYBB BCL2L1 CFAP100 EPOR MCL1 CYB5R4 NFYB AKAP11
CASP2 CD164 EMC4 CHORDC1 SLC22A15 UBE2D3 MCCC2 SETD9 CLN8 TLK2 CAST MTX2 PXK KCTD3 TRIM23 CAPN7 CHMP2B EPB41L4B VDAC1 NAPA TUBGCP3 BSG TGIF1 KLF13 NPL
LDLR GK ATOSA TIMM21 TIA1 MXI1 C1orf174 PRELID3B PSMF1 CCNF ZFYVE21 BOD1L1 EPSTI1 ARF4 RBM8A PDE8A LAPTM4B INTS6L NUDT21 TRA2B ABCA1 GON7 MRPL39 SKIC8 PEG10
UBE2C WASHC4 EP300 KIF1B NMNAT3 CSNK2A1 ASAH1 ODF2 SKAP2 CIRBP AXL ERO1A SRPK1 ATP6V1B2 MED13 PDLIM5 RBMS1 SUDS3 SLBP MSH6 FNTA COP1 ARHGDIB UCK2 GATD3
PRPF31 PCK1 HNRNPH1 ALB NRBF2 ZBED4 DAD1 GALNT7 MPV17 ABI1 ITGA6 TAF12 USP16 ADAM10 MOB1B EXOSC2 NIPBL ABHD3 PSMA1 NCAPD3 XRN1 MVK TRPC1 PRPF40A CSF3R
UBE2B CDC27 PSMA3 HNRNPK JAK1 API5 AK3 MAT2A KIF2A STX16 DNAJC14 ERLIN2 PGK1 ZNF681 STRN3 CLCC1 PTBP3 TADA1 STAG2 SKIC3 DNTTIP1 E2F2 RBMS3 SDE2 RHOA
KDELR3 TM2D1 MRPL30 NAA25 MKLN1 MAT2B ZSCAN32 CLCN3 POLR2J4 NR3C1 UBXN4 UBE2K PSEN1 KYNU ATP1B1 UCP2 CBLL1 CYP20A1 TMF1 RIDA ELOVL1 ALKBH5 FGB ARPC1A WAPL
HERC2P9 TMEM165 SCYL2 TMEM87B MARCHF5 RPRD1A C1QBP INSIG1 HACD3 TM4SF1 ACSL6 FBXO9 NFKB1 AP2A1 SULT1E1 CACUL1 TNRC6A PGGT1B WIPF2 RHOBTB3 AP1M1 DHRS4-AS1 VSIG4 FBXO30 BUB1
XBP1 COCH MAPRE1 AKAP1 ATP2A2 HIF3A TRMU SNORA63 ME2 PDCD6IP CPEB4 PYCR2 H2AZ2 SRSF1 DNAAF5 MAN1A1 IFNAR1 ENSA LPP CENPF DERL1 RPA1 HLTF KLB RICTOR
DMTN PSMC3 HADHA SNAP23 PRPS1 NDUFB4 GDI2 MAP3K7 PIK3C2A YBX3 PI4KB MAN2A1 MYC SRSF9 XRCC5 R3HDM4 PLK4 UBA6 GNB5 NFATC2IP SCML1 SAE1 GFM2 ACSL4 SRR
CLDN1 SMC3 OGT ALDOB BPNT2 HMGCR UBE2M PRKDC ITGB1 PCGF5 SYPL1 PON2 NOLC1 CPSF6 NRP1 LYVE1 SLC37A4 STEAP1 PEX11B VPS50 FAR1 PIKFYVE RLIG1 MED6 CAPZA2
LMBRD2 EIF5 ASCC1 SC5D CASD1 CDK7 PARG CYB5R3 SRRM1 TXN2 MT1G MBNL1 ATP6AP2 ARL13B KDM6A ERLIN1 LRIF1 RMND5A PTPN12 RELCH H2BC7 ARL5A SERPIND1 CTDSPL2 CREB1
MLX GSE1 RHBDD1 SERP1 PIGC ANKRD12 LRRC59 C9orf40 GPSM2 DNAJC3 RPS27 MAP2K1 KMT5A C2 PCSK6 OCLN CYC1 SSBP2 USP24 TMEM9B SERBP1 TGFBR2 GART ZNF207 TRIM59
NARS2 PUM2 SMARCA1 DNAJB9 RBM22 HNRNPU B3GALNT1 ETNK1 DDX21 BCL2L11 BRCC3 SH3BGRL DUS4L AP3B1 DAZAP2 PRUNE1 NPRL3 BAP1 DRG2 TM4SF4 ALAD PSAP MPHOSPH9 RSPRY1 RFC1
INIP H3-3B HMGCS1 ATL2 USO1 CREBZF TMEM126B TAF4 CNBP ZFP36L2 SNRPD1 FEN1 SYNCRIP RFC3 RCC1L LYN HMGN4 CTTN GSPT1 APH1A CGGBP1 AKT1S1 ASAP1 MTMR4 UBE2T
NBAS SNORD14C AZIN1 EXOSC3 H2BC12 NSMAF AGA CCDC50 FOLR1 NDFIP2 SINHCAF ZNF277 CAPRIN1 RAC1 ARV1 VTA1 CRK ATP11B RAPH1 EXOC6 ELAVL1 MAPK1 SLC11A2 SEC22C PSENEN
IPO11 EGLN1 ANGPTL3 MTFR1 TTF2 CUL2 SLC6A9 RIMOC1 NIPA1 FGFR2 ANKH TRIM13 UBR5 RANGAP1 SMC4 PARPBP MYO1B SELENOP SF3A1 AP5M1 POT1 POLR2E BEX4 HNRNPDL SREK1
PIK3CA SRSF10 GALNT5 PTGR3 HERPUD2 CALCOCO1 USP32 OCIAD1 HSPA13 PIGQ FOLH1 WDR1 RASA1 HNRNPD MIR103A2

Set: 19841744-TableS5
Study: PMID:19841744
Link: http://genesigdb.org/genesigdb/signaturedetail.jsp?signatureId=19841744-TableS5
